Organism: Homo sapiens
Source: DisGeNET, all sources
Class: Anatomical Abnormality

Score 0.3 or more (2):
PIK3CA, YES1

Score below 0.1, mostly text-mined (45):
- ENG (endoglin)
- TEK (TEK receptor tyrosine kinase)
- VEGFA (vascular endothelial growth factor A)
- ACVRL1 (activin A receptor like type 1)
- KRIT1 (KRIT1 ankyrin repeat containing)
- VWF (von Willebrand factor)
- PTEN (phosphatase and tensin homolog)
- CDC42 (cell division cycle 42)
- GDF2 (growth differentiation factor 2)
- PIK3CB (phosphatidylinositol-4,5-bisphosphate 3-kinase catalytic subunit beta)
- PIK3CD (phosphatidylinositol-4,5-bisphosphate 3-kinase catalytic subunit delta)
- PIK3CG (phosphatidylinositol-4,5-bisphosphate 3-kinase catalytic subunit gamma)
- RASA1 (RAS p21 protein activator 1)
- SLC2A1 (solute carrier family 2 member 1)
- ELMO2 (engulfment and cell motility 2)
- ACTB (actin beta)
- ADRB1 (adrenoceptor beta 1)
- GRK2 (G protein-coupled receptor kinase 2)
- AKT1 (AKT serine/threonine kinase 1)
- ANGPT2 (angiopoietin 2)
- ATM (ATM serine/threonine kinase)
- BRAF (B-Raf proto-oncogene, serine/threonine kinase)
- ELN (elastin)
- EPAS1 (endothelial PAS domain protein 1)
- EPHB4 (EPH receptor B4)
- FGF2 (fibroblast growth factor 2)
- FLT4 (fms related receptor tyrosine kinase 4)
- MTOR (mechanistic target of rapamycin kinase)
- GLO1 (glyoxalase I)
- GNAQ (G protein subunit alpha q)
- HIF1A (hypoxia inducible factor 1 subunit alpha)
- IL10 (interleukin 10)
- KDR (kinase insert domain receptor)
- PON1 (paraoxonase 1)
- CCL2 (C-C motif chemokine ligand 2)
- TIE1 (tyrosine kinase with immunoglobulin like and EGF like domains 1)
- TSC1 (TSC complex subunit 1)
- VEGFC (vascular endothelial growth factor C)
- WT1 (WT1 transcription factor)
- NRP2 (neuropilin 2)
- KLF4 (KLF transcription factor 4)
- NES (nestin)
- PDCD10 (programmed cell death 10)
- AGGF1 (angiogenic factor with G-patch and FHA domains 1)
- ARL6IP6 (ARF like GTPase 6 interacting protein 6)

Disease: Vascular anomaly
UMLS: C0158570
